sensory cell
Homo sapiens, Harmonizome dataset TISSUES Text-mining Tissue Protein Expression Evidence Scores

1: A peripheral nerve cell, as an olfactory cell, located at a sensory receiving surface and being the primary receptor of a sensory impulse. 2: A nerve cell, as a spinal ganglion cell, transmitting sensory impulses. (BRENDA Tissue and Enzyme Source Ontology, BTO_0001037)

Set type: tissue
Association: protein-tissue associations from automated text-mining of biomedical literature
Measurement: association by text-mining

Genes (1018):
TRPV1, NGF, TRPA1, CALCA, TAC1, TRPM8, SCN10A, NTF3, BDNF, P2RX3, NPS, TRPM1, GRM6, CALB1, RCVRN, GDNF, POU4F1, TRPV2, CALB2, NYX, ASIC3, VSX2, NEUROG1, SCN8A, CNGA2,
GAL, TRPV3, NTF4, ARTN, TH, TRPV4, NGFR, SCN3A, ASIC2, TMTC1, VSX1, PVALB, CNGA4, ASIC1, KNG1, NRTN, MRGPRD, SCN9A, ANK1, GRIA4, GPR179, ASCL1, CNTF, NPY, GAP43,
ATF3, ADCY2, SEMA3A, CNGB1, P2RX2, RHO, F2RL1, RGS11, SST, BSN, CHAT, ANO2, TACR1, SCN11A, ATOH1, MYO7A, MRGPRX1, POU4F2, GDF5, CALM3, CALM2, CALM1, GJD2, RS1, POU4F3,
FOS, NEUROD1, STOML3, GRB2, CTBP2, RGS9BP, ROBO2, DST, OPRM1, ISL1, HCN1, CCK, GNB5, BCS1L, LGALS4, EGFLAM, PLXNA4, SYP, GUCY2D, SLC17A7, CNR1, CACNA1H, OPN4, SLC17A8, SLC1A7,
CDH23, GRIK1, RGS7, VIP, HCN4, NRG1, CNGA3, RIC8B, RUNX1, TRPM5, DSCAM, KIRREL2, MNX1, PSPN, EBF1, ADCYAP1, HCN2, GNAT3, CRX, NRP1, NEUROD4, NEUROG2, GALR2, PCDH15, NOTCH1,
CABP5, PAX3, HCFC1, CREB1, MAP1B, NTRK1, NPHP4, PIEZO2, LRIT3, RUNX3, ENO2, MRGPRX3, GRIA1, ANO1, P2RX4, CACNA1F, CREB3, SCN4A, CREBZF, ESPN, USH1C, GFAP, RFX1, PLCB2, STOM,
CASP3, KCNA4, FUT4, SLC17A6, MARCHF7, ADCY3, FEZF1, DYNC1H1, NPR1, GLB1, FXN, DPYSL2, RAX2, JUN, RET, KCNA1, OTX2, SLC1A2, GUCY2C, DNAAF10, RTP2, SPTLC1, GABBR1, KCNK18, AVIL,
DNAH8, MRGPRX2, FGF2, NES, KCNQ2, KLF7, GLRA3, KCNA2, CACNA1B, ACHE, NCAM1, GCDH, HTR3A, STAC2, SOX3, CHRNA4, INS, TRPC1, GRM1, FOXI1, GPHN, AQR, FIG4, PDYN, SOX10,
BARHL1, P2RX1, PENK, SYN1, NEFM, NDUFB11, PHOX2A, NTRK2, SOX2, KCNS1, GRM4, IGF1, KCNK4, CPLX3, PCP2, FGFR1, GRXCR2, SLC18A3, DNAH14, DNAH12, IARS1, GNRH1, VEZF1, TPRA1, FAAH,
MKS1, DXO, AKT1, GNAO1, PAX6, NTS, B9D2, BHLHE23, SPRR1A, NEFH, NEFL, DNAH9, MRGPRE, TLX3, PKD2L1, NETO1, SARM1, NAV1, P2RY2, ESCO2, CCR10, GFRA3, DCTN1, GAD2, MYCBP2,
NPHP1, BHLHE22, KDM1A, SIX1, OR6Y1, SEMA6A, GRM7, KIF5A, BBS4, TRPC4, MRGPRX4, MTMR10, SLC1A3, FN1, ELAVL3, DNAH5, GNGT2, ACP3, FAT1, CNTN2, LHX3, GNA15, CFAP97, GRP, LHX2,
GNA11, UMODL1, EYA1, CPLX4, CEP290, TPSG1, SUCLG2, BAX, IL6, BMP4, FGF1, BEX2, GJC1, GRM5, DBH, BEX1, TUBA1A, SOX11, CRCP, ALPP, GLUL, KCNT2, OTUD7A, TAMALIN, RTN4RL2,
OPRK1, TRPC3, KCNC4, GRM2, CDH8, PIEZO1, NMNAT2, PLXDC1, ZNF423, SDF4, GRIN2B, CDK5, NTRK3, ASIC4, SEMA6D, FEZF2, CACNA1A, UNC119B, PRPH, TNF, TSPEAR, GRK3, LGALS1, S100A5, NOS1,
DLX5, RBFOX3, KCNK2, TRIOBP, HMOX2, ELAVL2, OR3A1, RGS3, PICK1, SLITRK6, CREB3L4, TULP1, PDE6B, NRP2, STMN2, CUX2, KIRREL3, B3GAT1, SRC, EPHA5, TYRO3, USH1G, DSCAML1, EBF3, NRCAM,
PITPNM1, STAT3, DECR1, PNOC, IQCB1, GJB2, KNCN, SCN2A, MAP2, SCOC, SNAP25, NTSR1, GRIN2A, SYNPR, SNAP23, MPP4, DPYSL3, NSMF, PPEF1, METTL13, PKD2, OLFM2, RIPK4, FRS2, DRAXIN,
EFNA5, CABP1, CELSR3, APLP2, TRPM4, INSRR, RCOR1, TMEM59L, NRL, PCNA, PTPRS, SYT2, TGFB1, GDAP1, PKD1P6, KCNJ10, L1CAM, TRPC5, PRKN, THOC2, GNG13, HCN3, PLXNA3, OR2W3, NXNL2,
CDH2, RGS6, SYT1, TRPM7, NELL2, RPGR, NPTXR, PLCXD3, PKD1, MECOM, FGF8, INSR, CCL2, DAG1, KLF10, SNCG, PLXNA1, ATOH7, PRKG1, SCGN, HRH1, GDAP1L1, MAPK3, SLC6A1, PACS1,
TAP1, NOTCH3, KCNK9, RAB11FIP4, IL1B, PMP22, FSCN1, SHH, MAPT, NOG, CLDN9, DLL1, DPYSL5, BDKRB2, EGR1, CRYGD, IL31, COA8, CNTFR, PTGER4, DES, MEGF8, CPEB1, TRPM3, GAD1,
ETV4, POU3F2, KCNA6, ASIC5, EYA2, PANX1, STX4, FGFR4, MYO3A, MRGPRF, OSMR, POU3F4, PROX1, DLG3, NEDD4L, GNAT1, ELP1, KIF3A, HSPA4, FOXS1, BBS2, ATF5, RTTN, B3GNT1, RTN4R,
SPON1, CEP131, TXLNA, OR4N4, VAPA, NOTCH4, KCNMA1, DNTT, DPY19L1, ERBB3, STX3, CALR, PLAAT5, CRMP1, CBLN2, MAG, PCDH11Y, MGAM, GALR1, ANOS1, KIF5B, PDE1C, EGR3, GRIN2D, UNC119,
IRX5, OCM, SIX4, TRPC7, KCNJ14, TNC, IFT88, PCDH11X, MYO1H, MECP2, CNGA1, TACR2, KCNQ4, CHRM4, SEMA3F, PTCHD3, SLC24A1, SESTD1, FGF3, DRGX, EIF2AK3, RAP1GAP2, SERPINE2, TFAP2A, TRPC6,
HES5, NCALD, CRH, NF1, MIR183, OLIG3, CLCA4, KCNJ2, ELAVL4, ACTL6A, INVS, PDE6C, GFI1, MPO, CCKBR, ERBB4, MATN3, SORBS3, GPR176, SCARB2, RGS7BP, PCLO, GFRA1, PAX2, NUBP1,
EFNA3, GUCY1B2, GUCY1A2, SEMA3D, ATP6V1E1, PPEF2, POMC, PTGIR, DYNC2LI1, ROBO3, RPL4, CACNA1D, ATL3, LIFR, BCL2L1, CLCA2, ATP2B2, APOL3, GUCA1B, AQP4, ANXA2, WNK1, SCNN1A, SLC4A7, PIK3CB,
EBF4, ATP2B1, GNB3, TTLL6, TRANK1, OMG, GUCY2F, H2BC21, PDE4A, AP2B1, CTF1, NDUFA9, CASP9, RP1L1, NOS3, ESR1, LTF, GJA1, CCKAR, LRRC3B, GALC, CAV2, IFT54, SEC24A, ROBO1,
GLS, TFAP2E, EDN1, BMP8B, RLBP1, EML5, REG3G, CBLN1, EDDM3B, VGF, DNM2, HBG2, BTNL2, FAF1, DMD, TACR3, BEST1, NR2E3, RAC3, PRKCA, CXCR4, GRXCR1, EDNRB, RAC1, BEST2,
PDC, PPP1R1C, SACS, ARRB1, SRRM1, EIF4G2, NCAN, SIRT5, RAP1GAP, KIF17, BBS7, SLC18A2, CD36, SQOR, MBTPS1, SIRT7, OR1D2, PTGS2, NUBP2, AGAP2, CDH6, NMNAT1, PRDM8, PTEN, AQP1,
CCR2, TUBG1, MAPK8, SLC26A4, GRIN1, RAMP1, BCL2L11, EDDM3A, PITPNM2, CXCL12, EBF2, DOK5, HTR1A, BMP7, SIRT4, TNFRSF1A, FXYD1, PREX2, SHOX2, FGF13, VANGL2, SEMA5B, SLC8A1, SCN7A, CLCA1,
BAG1, PAM, GLS2, DOCK6, DNAAF11, ITPR3, MYO1F, NOCT, CLSTN2, TANK, CREBBP, ERMN, CNR2, BMP5, CACNA2D3, HIPK2, DCX, LY6H, ASMT, OCM2, ZIC1, NXNL1, SV2B, SCARB1, USH2A,
TAAR5, SCG2, CSN3, DLX1, PROK2, HNRNPM, GCG, SOCS2, B9D1, MOB4, DNAJC5, CAMK4, PYY, IRX1, CNNM4, CTXN1, CNGB3, MAS1, EFNB2, IGSF8, LGI2, DLX3, FGF10, CDH4, CNRIP1,
HSP90AA1, NDUFAF2, CACNA1G, DDX52, PRUNE2, HECW1, ALPG, ALPL, RAPGEF3, EZR, SRPX2, TPM3, CA2, PTPN3, RTP1, KIF20B, GATA2, ATL1, EMX1, SIRT2, MAP3K6, SON, P2RX7, BMP2, GNAQ,
PNMA2, IAPP, GLRA2, NDUFB9, HYCC1, ATP6V1B2, CABP2, OTOS, IRX6, TRARG1, TMIE, RDX, BAG2, FARP2, IFT140, IFT52, FZD3, IVD, FGFR3, GLRA1, SIRT1, MAP1A, PTCH1, CDK20, SIRT6,
RPE65, PIK3CG, PCDH20, ABI3BP, STRN4, SHC3, INA, FGFR2, ZYX, MXD4, PPP1R12A, MPZ, CPLX1, PSMA2, KIF1A, MEGF10, CX3CR1, NRN1, NDN, HSPB8, GPR79P, TMEM259, PLEKHB1, KCNB2, PLEK,
MSX1, POU3F3, SUCLG1, NSF, ABLIM1, OLIG2, COPA, PKD1L3, GPSM2, WNT1, PAH, SENP1, BNIPL, AIF1, STAT1, ADCY1, NPFF, LOX, GPR68, TTC8, ADAM21, PLXDC2, OR51E1, EMX2, GDF11,
HNRNPR, PDE6G, CDH15, GUCY1A1, RGS1, RASGRP4, KLF6, HES6, PPM1G, CAPZA1, SH3GL2, PDE9A, LHX4, ATP1B2, AMPH, CDH9, CHD7, NAV2, IFT57, SIM2, ATP5MC3, SLC32A1, TET3, PDE1A, FOXG1,
GUCY1B1, CDH10, CITED2, REEP1, ERC2, GRIN2C, SLC22A20P, CAPS, SLC24A4, ABHD6, GOPC, ELK4, SALL3, RELN, UNCX, PDE6A, CNTLN, KIFAP3, IL1RAPL1, HTR2A, NDUFA12, CROCC, COLQ, CYP26B1, CNTN4,
CATSPER2, PRNP, LRRC4, NEU4, SEMA4C, HSPA8, IGKV1-17, CSAD, LIN7C, SEMA4B, DMBX1, DDB1, BIN3, SLC1A6, DNMT3A, KCNN2, RGS20, CELSR2, NTNG2, PARP3, RNF25, GNAT2, SIGMAR1, RBPJL, SLC4A10,
SV2C, MPDZ, GPSM1, ISL2, NRDC, CELF4, ABAT, ENTPD5, GNRHR, GRIK4, PLXNB2, SYT3, PRDM1, NOTCH2NLA, NOTCH2, PTF1A, PRKAR2B, GRIA2, KIF3B, TAC4, CRBN, AIPL1, TOM1, ABCA4, TUBB2A,
KCNN3, HEY2, PRCD, CELSR1, RGS2, UGT2A1, POLDIP3, NPR2, DNM3, HACD1, FST, ARRB2, MAP6, FOXN4, ATP1A3, PHYH, HOMER2, KCNH6, ERC1, TUBB, BACE1, DARS1, CETN2, NRG2, FGFRL1,
PCDH10, CDH7, SEMA4A, LCMT2, RGS10, S100B, TPH1, EPHB2, TAAR1, SIAH2, YWHAH, PANX2, AKTIP, TFEC, ADRB2, UAP1, XPR1, ARR3, SYNJ1, SPRY4, COL8A2, GCAT, CDH19, LIN7A, KCNJ9,
SHANK2, RGS19, EMILIN1, OLFM4, AQP6, SAG, DVL3, RORB, CACNA1S, LMO1, NLGN2, TRNAU1AP, ATP7A, PLCD1, RERE, SEMA5A, PDE2A, NOB1, DGCR8, SCRT1, HPCA, NRXN1, PRDX6, ALDH1A3, CNTN6,
MYBL1, OCA2, PTPRN, PROKR2, UBIAD1, ATP2B3, ALX4, MALL, VAMP1, APLP1, TRO, KDM6B, ADIPOR1, RYK, SNAP91, UNC13B, NUCB2, FZD7
